# ZBTB32 (zinc finger and BTB domain containing 32)

Organism: Homo sapiens
Source: ChEA3 tissue library, heart
Content: genes co-expressed with the factor in samples of this tissue

Co-expressed genes (300):
OR2A1, PFN1P3, RP11-403I13.4, RP11-495P10.10, GPR79P, ZNF705A, HCG22, RP11-885B4.2, AC000095.12, AC130709.1, CTC-295J13.3, CTD-2547E10.6, RP11-23J9.6, AC007389.1, BMS1P21, UGT1A6, RP11-84A14.6, PKD1L3, RBBP4P2, DRC11L, GOLGA8M, MT1DP, DEFB109B, RPS21P4, RP11-73B2.6,
ENPP7P4, KRT6C, F11, RP11-382B18.5, TMEM238L, DEFB109D, ALDH3B2, SNX18P26, FAM238A, RP4-614O4.11, IL36RN, CTD-2285G11.1, RNASE3, FAM91A3P, LY6D, TP53TG3, SPDYE18, FAM25A, KRT13, RP11-69H7.2, OR8T1P, DPPA2P4, OR5BK1P, RP3-511B24.5, XX-FW81066F1.2,
PPP1R2P1, AP002884.2, AC010642.2, FAM187B2P, CCDC179, AC090958.5, RP3-465N24.5, SMURF2P1, AC144568.4, SAA4, PRSS51, TRIM26BP, TAT, OFD1P6Y, C4BPA, OR52H2P, RP11-17M15.2, SLC25A24P1, RP11-346J10.2, TRGV1, RP11-403P17.5, PTP4A1P6, TRGV2, AC016582.2, FAM3D,
OR6U2P, RP11-262H14.11, MUC5B, SCGB1A1, AC018735.1, INHCAP, ZBTB45P1, ST3GAL1P1, RP11-145E5.5, NUPR2, SAA2-SAA4, MIPEPP3, PARP4P3, DMBT1, SFTA3, KRT6A, RP11-131M6.1, AC009120.3, ZP3RP, BP-2171C21.2, DPYS, RNF186, RP11-475I24.9, RP11-204M4.2, KRT4,
SCEL, RP11-211N8.3, PPP1R42, GLUD1P2, RP11-506K19.1, WEE2, XXBAC-BPG181B23.6, RP11-343C2.7, RP11-343C2.9, RP11-690I21.3, RPL23AP34, EEF1DP2, BMS1P22, RP11-141C7.5, PGBD4P3, PFN1P6, RP11-55J15.2, TEX21P, AP005242.1, HSFY2, SIGLEC22P, CYP4F2, FAM25BP, RP11-1221G12.2, SMIM2,
ACSM4, GHRL, LGALS17A, SEPTIN14P19, CDR1, AC005779.2, CCDC196, LYPD8, TMED6, MKRN3, HCG27, ULK4P2, CCDC192, RP4-803A2.2, SRD5A2, NR2E3, LRCOL1, NUP210P3, RP11-213G2.1, C3orf85, ACMSD, OR4N2, RP11-50E11.2, CH17-385C13.2, ACSM5P1,
ACKR5, RP5-937E21.8, MUC22, TEX12, CH17-478G19.2, PFN1P4, NUS1P2, TSGA13, AGAP13P, AKR1C8, RP11-353N4.5, AC138028.1, RPSAP41, ANKRD18DP, ENO4, MGAM2, AC213203.1, PDZK1P1, KRT8P47, HMGB1P35, RP11-1036E20.7, ULK4P1, RP11-403I13.9, RP3-369A17.2, RP11-407P15.1,
MRPL35P3, RASA4DP, KRT6B, IGKJ2, BMS1P3, RP11-402G3.5, ERICH6, AC131097.4, ERLEC1P1, RP11-506B6.7, ACOT6, TMEM61, GJA9, RP11-369J21.13, BMS1P7, RP11-274B21.13, RP11-6B6.3, ATE1OSP, CTD-2313N18.7, GS1-259H13.13, RP11-15B24.3, SUGT1P3, RP11-553K23.2, AC010731.4, TRDC,
DFFBP1, VPS11, RP11-551L14.8, LINC00674, CEP164P1, AC010547.9, CALHM6, SPTLC1P1, GCSHP3, PDE4DIPP4, C20orf204, H3P4, CFAP99, HNRNPA1P7, KRT5, XXBAC-BPG32J3.20, IMPA1P1, SUGT1P1, PPP1R2P10, NBPF5P, HLA-J, ZNF839P1, RP11-848G14.2, AGAP10P, AC018804.6,
IGKJ1, RP11-613H2.1, OR2A42, CSAG2, ZNF705EP, RP11-6L6.2, RP13-210D15.4, HNRNPCP2, TPBGL, CPHL1P, CYP2G1P, RP11-697N18.3, AC004381.8, TP53TG3D, PA2G4P4, DNAAF19, ESRRAP2, ALG1L2, RP11-508N22.9, KRTAP5-2, RP13-33H18.1, RBM8B, H2BP1, UGT2B10, RP11-605P22.1,
PLGLB2, SPINK7, CYP4A26P, CTD-2649C14.1, RP11-848P1.9, MEI4, NCOR1P1, AQP2, ADAM20P1, ULK4P3, MS4A15, TRGV5, UGT2B7, RPL23AP87, LA16C-60H5.7, OR7E126P, ANKRD20A11P, TAS2R12P, PRYP3, RP11-392E22.5, PRSS21, SRP54-AS1, RP1, FTCDNL1, BMS1P12,
RNASE2, RP11-206L10.8, RP11-193F5.4, SYNJ2BP-COX16, RP11-795F19.5, RP11-157L3.6, SLC6A21P, IGHE, ALDH3A1, CTC-459F4.6, PTCHD3P1, RP3-401D24.1, RP3-391O22.3, RAET1G, RAB44, AC005752.10, RP11-123K3.4, REG3G, CFAP47, YTHDF3, ATP13A5, RPS4XP16, ATP2C2, ANTXRL, IFNG
